Pseudomonas cannabina pv. alisalensis: curated Gene Ontology annotations
Source: UniProt-GOA
Evidence codes: EXP inferred from experiment

mannose isomerase activity (molecular function, GO:0050089)
- ALO83_00665 (D-mannose isomerase): enables, EXP PMID:33484446
